Relations of Homo sapiens HOXA5 in MSigDB transcription factor motif sets, through Pathway Commons

HOXA5 controls expression of AMMECR1L; CALD1; CASKIN1; CCND1; CDK16; CDR2L; COLEC10; DPH5; EHBP1; EMX2; FBXO11; FEZF2; FOXA1; GNAI1; GPR161; GSX1; H2AC6; HOXB5; HOXD4; IGF1; KCNH3; LMO4; MIR9-1HG; NDFIP1; NEO1.
HOXA5 controls expression of NTF3; OTUD7B; PDE2A; PHF21A; PPP2R2B; PRRX1; SMOC1; SON; SVIL; SYNPO2L; TFAP2D; TNRC6A; TRIM8; TRPV6; UNC5B; UNC5C; YES1; ZNF485.
HOXA5 has its expression controlled by AHR; ALX1; CEBPA; CEBPB; DDIT3; EGR1; ESR1; ESRRA; FOXF2; GFI1; HNF4A; LEF1; MEF2A; MYOD1; NR3C1; PAX2; PAX4; PGR; POU1F1; POU2F1; POU3F1; POU6F1; PPARA; REPIN1; RUNX2.
HOXA5 has its expression controlled by SRF; TRAF4; VDR; VSX1.